Organism: Homo sapiens
Source: Probes & Drugs

Targets (5):
- BMX (BMX non-receptor tyrosine kinase): covalent; biochemical pActivity 7.89
- BTK (Bruton tyrosine kinase): covalent; biochemical pActivity 7.79
- JAK3 (Janus kinase 3): covalent; biochemical pActivity 6.75
- BLK (BLK proto-oncogene, Src family tyrosine kinase): covalent; biochemical pActivity 6.75
- MTOR (mechanistic target of rapamycin kinase): biochemical pActivity 7.77

Compound: PD135172
